GOLGA7 (Homo sapiens): relations recorded in MSigDB transcription factor motif sets

GOLGA7 has its expression controlled by ELF2; HAND1; MYB; PAX2; REPIN1.